microRNA set: Cpa6
Species: Mus musculus
Database: miEAA, miRTarBase mature

microRNAs (1):
mmu-miR-140-5p
